Autoantibody Measurement
Homo sapiens, Harmonizome dataset DisGeNET Gene-Phenotype Associations

Link: https://www.disgenet.org/browser/0/1/0/C1272321
Set type: phenotype
Association: gene-phenotype associations curated from genetic association studies
Measurement: genetic association by data aggregation from genome-wide association and other genetic association studies

Genes (25):
ABO APOC4 ATXN2 BACH2 BCL3 CD226 CDKAL1 CLEC16A CLU ERBB3 IFIH1 IKZF4 IL2RA INS INS-IGF2 MARK4 NECTIN2 PPP1R37 PTPN22 SH2B3 SLC30A8 TCF7L2 TOMM40 TYK2 UBASH3A
